Organism: Homo sapiens
Source: Rat Genome Database disease ontology annotations
Evidence codes: IAGP association of genotype and phenotype

Genes annotated directly (1):
- TOP6BL (TOP6B like initiator of meiotic double strand breaks): IAGP from OMIM; IAGP from ClinVar PMID:25741868

Disease: Hydatidiform Mole, Recurrent, 4
Hydatidiform mole is a human pregnancy with abnormal or no embryonic development and excessive trophoblastic proliferation. Partial hydatidiform moles have a triploid dispermic genome, with 2 sets of paternal chromosomes and 1 set of maternal chromosomes; complete hydatidiform moles have a diploid androgenetic genome with all chromosomes originating from 1 (monospermic) or 2 (dispermic) sperms, and no maternal chromosomes. Recurrent hydatidiform mole-4 (HYDM4) is caused by homozygous mutation in the C11ORF80 gene on chromosome 11q13. (OMIM)
Identifier: DOID:9007235
Synonyms: HYDM4; TOP6BL-RELATED CONDITION
Parent terms: is a Hydatidiform Mole
